GO term: regulation of nuclear division
Species: Homo sapiens
Database: Gene Ontology annotations
Description: Any process that modulates the frequency, rate or extent of nuclear division, the partitioning of the nucleus and its genetic information.
Identifier: GO:0051783
Parent terms: is a regulation of organelle organization
Regulates: regulates nuclear division
Child terms with annotated genes: regulation of mitotic nuclear division (120); regulation of meiotic nuclear division (21); negative regulation of nuclear division (44); positive regulation of nuclear division (52)
Aspect: biological process
Evidence codes: IEA electronic annotation

Genes annotated directly (1):
- MAD2L1 (mitotic arrest deficient 2 like 1): involved in, IEA

Further genes annotated to more specific terms (135):
- SKA1 (spindle and kinetochore associated complex subunit 1)
- CCNB1 (cyclin B1)
- DRD3 (dopamine receptor D3)
- EDN1 (endothelin 1)
- PDGFB (platelet derived growth factor subunit B)
- PDGFRB (platelet derived growth factor receptor beta)
- MKI67 (marker of proliferation Ki-67)
- BTC (betacellulin)
- APC (APC regulator of Wnt signaling pathway)
- CENPF (centromere protein F)
- MAD1L1 (mitotic arrest deficient 1 like 1)
- UBE2C (ubiquitin conjugating enzyme E2 C)
- SPC25 (SPC25 component of NDC80 kinetochore complex)
- INS (insulin)
- CHEK1 (checkpoint kinase 1)
- PRAP1 (proline rich acidic protein 1)
- PIN1 (peptidylprolyl cis/trans isomerase, NIMA-interacting 1)
- SPC24 (SPC24 component of NDC80 kinetochore complex)
- PRP4K (pre-mRNA processing factor kinase PRP4K)
- CDC25C (cell division cycle 25C)
- CAV2 (caveolin 2)
- HORMAD2 (HORMA domain containing 2)
- XRCC3 (X-ray repair cross complementing 3)
- DAPK3 (death associated protein kinase 3)
- PSMA8 (proteasome 20S subunit alpha 8)
- RCC1 (regulator of chromosome condensation 1)
- TOM1L1 (target of myb1 like 1 membrane trafficking protein)
- ZNF207 (zinc finger protein 207)
- CDCA8 (cell division cycle associated 8)
- PDXP (pyridoxal phosphatase)
- ESPL1 (extra spindle pole bodies like 1, separase)
- EPGN (epithelial mitogen)
- CDC23 (cell division cycle 23)
- EGF (epidermal growth factor)
- NPR2 (natriuretic peptide receptor 2)
- DYNLT1 (dynein light chain Tctex-type 1)
- KNL1 (kinetochore scaffold 1)
- TTK (TTK protein kinase)
- DYNC1LI1 (dynein cytoplasmic 1 light intermediate chain 1)
- EDN3 (endothelin 3)
- KIF20B (kinesin family member 20B)
- FBXO5 (F-box protein 5)
- OOEP (oocyte expressed protein)
- BMP4 (bone morphogenetic protein 4)
- BUB3 (BUB3 mitotic checkpoint protein)
- PRMT5 (protein arginine methyltransferase 5)
- ATM (ATM serine/threonine kinase)
- BUB1B (BUB1 mitotic checkpoint serine/threonine kinase B)
- SPDL1 (spindle apparatus coiled-coil protein 1)
- TRIP13 (thyroid hormone receptor interactor 13)
- IL1A (interleukin 1 alpha)
- OBSL1 (obscurin like cytoskeletal adaptor 1)
- PLCB1 (phospholipase C beta 1)
- RAD1 (RAD1 checkpoint DNA exonuclease)
- TEX14 (testis expressed 14, intercellular bridge forming factor)
- EREG (epiregulin)
- L3MBTL1 (L3MBTL histone methyl-lysine binding protein 1)
- PKMYT1 (protein kinase, membrane associated tyrosine/threonine 1)
- REDIC1 (regulator of DNA class I crossover intermediates 1)
- CUL7 (cullin 7)
- MAD2L2 (mitotic arrest deficient 2 like 2)
- HORMAD1 (HORMA domain containing 1)
- ZWINT (ZW10 interacting kinetochore protein)
- NUF2 (NUF2 component of NDC80 kinetochore complex)
- NUSAP1 (nucleolar and spindle associated protein 1)
- CUL9 (cullin 9)
- NUP62 (nucleoporin 62)
- DUSP1 (dual specificity phosphatase 1)
- CDC20 (cell division cycle 20)
- CDC16 (cell division cycle 16)
- ANAPC7 (anaphase promoting complex subunit 7)
- CDCA2 (cell division cycle associated 2)
- TOM1L2 (target of myb1 like 2 membrane trafficking protein)
- INCENP (inner centromere protein)
- USP44 (ubiquitin specific peptidase 44)
- PRDM9 (PR/SET domain 9)
- SKA3 (spindle and kinetochore associated complex subunit 3)
- LCMT1 (leucine carboxyl methyltransferase 1)
- BUB1 (BUB1 mitotic checkpoint serine/threonine kinase)
- STRA8 (stimulated by retinoic acid 8)
- TPR (translocated promoter region, nuclear basket protein)
- BORA (BORA aurora kinase A activator)
- AURKB (aurora kinase B)
- IK (IK cytokine)
- SIRT2 (sirtuin 2)
- ZW10 (zw10 kinetochore protein)
- IGF2 (insulin like growth factor 2)
- CCDC8 (coiled-coil domain containing 8 subunit of 3M complex)
- IGF1 (insulin like growth factor 1)
- NME6 (NME/NM23 nucleoside diphosphate kinase 6)
- FBXO43 (F-box protein 43)
- NPM2 (nucleophosmin/nucleoplasmin 2)
- DYNC1I2 (dynein cytoplasmic 1 intermediate chain 2)
- DYNLL1 (dynein light chain LC8-type 1)
- DMRT1 (doublesex and mab-3 related transcription factor 1)
- AURKC (aurora kinase C)
- WEE2 (WEE2 oocyte meiosis inhibiting kinase)
- MAD2L1BP (MAD2L1 binding protein)
- DYNLL2 (dynein light chain LC8-type 2)
- KNTC1 (kinetochore associated 1)
- LRP5 (LDL receptor related protein 5)
- CDK5RAP2 (CDK5 regulatory subunit associated protein 2)
- DYNC1I1 (dynein cytoplasmic 1 intermediate chain 1)
- AURKA (aurora kinase A)
- CD28 (CD28 molecule)
- BIRC5 (baculoviral IAP repeat containing 5)
- ZWILCH (zwilch kinetochore protein)
- KLHL22 (kelch like family member 22)
- DYNC1H1 (dynein cytoplasmic 1 heavy chain 1)
- FBXW5 (F-box and WD repeat domain containing 5)
- NSMCE2 (NSE2 SUMO ligase component of SMC5/6 complex)
- GEN1 (GEN1 structure-specific endonuclease)
- ANAPC5 (anaphase promoting complex subunit 5)
- TNF (tumor necrosis factor)
- BMP7 (bone morphogenetic protein 7)
- TGFA (transforming growth factor alpha)
- INSR (insulin receptor)
- ANAPC11 (anaphase promoting complex subunit 11)
- RAD21 (RAD21 cohesin complex component)
- IL1B (interleukin 1 beta)
- NDC80 (NDC80 kinetochore complex component)
- MEIOSIN (meiosis initiator)
- PHIP (PHIP subunit of CUL4-Ring ligase complex)
- RB1 (RB transcriptional corepressor 1)
- NANOS2 (nanos C2HC-type zinc finger 2)
- ANAPC15 (anaphase promoting complex subunit 15)
- PLK1 (polo like kinase 1)
- CUL3 (cullin 3)
- RAD51AP1 (RAD51 associated protein 1)
- NEK2 (NIMA related kinase 2)
- DYNLRB1 (dynein light chain roadblock-type 1)
- HASPIN (histone H3 associated protein kinase)
- DYNLT3 (dynein light chain Tctex-type 3)
- DYNLRB2 (dynein light chain roadblock-type 2)
- DLGAP5 (DLG associated protein 5)
